Organism: Rattus norvegicus
Source: Rat Genome Database Pathway Ontology annotations
Evidence codes: ISO sequence orthology; TAS traceable author statement

Genes annotated directly (20):
- Crebbp (CREB binding lysine acetyltransferase): ISO PMID:11306337
- Dnaja2 (DnaJ heat shock protein family (Hsp40) member A2): ISO PMID:16610357
- Ep300 (EP300 lysine acetyltransferase): ISO PMID:11306337
- Fkbp4 (FKBP prolyl isomerase 4): ISO PMID:16610357
- Fkbp5 (FKBP prolyl isomerase 5): ISO PMID:16610357
- Hsp90aa1 (heat shock protein 90 alpha family class A member 1): ISO PMID:16610357
- Hsp90ab1 (heat shock protein 90 alpha family class B member 1): ISO PMID:16610357
- Hspa4 (heat shock protein family A (Hsp70) member 4): ISO PMID:16610357
- Kat2b (lysine acetyltransferase 2B): ISO PMID:11306337
- Med1 (mediator complex subunit 1): TAS PMID:11306337; ISO PMID:11306337
- Med14 (mediator complex subunit 14): ISO PMID:11306337
- Ncoa1 (nuclear receptor coactivator 1): ISO PMID:11306337; ISO PMID:19818358
- Ncoa2 (nuclear receptor coactivator 2): ISO PMID:11306337; ISO PMID:19818358
- Ncoa3 (nuclear receptor coactivator 3): ISO PMID:11306337; ISO PMID:19818358
- Ncor1 (nuclear receptor co-repressor 1): ISO PMID:20801081
- Ncor2 (nuclear receptor co-repressor 2): ISO PMID:20801081
- Nr3c1 (nuclear receptor subfamily 3, group C, member 1): ISO PMID:16610357
- Ptges3 (prostaglandin E synthase 3): ISO PMID:16610357
- Smarca4 (SWI/SNF related BAF chromatin remodeling complex subunit ATPase 4): ISO PMID:11306337
- Stip1 (stress-induced phosphoprotein 1): ISO PMID:16610357

Pathway: cortisol signaling pathway
Cortisol, also known as hydrocortisone, is the most important glucocorticoid. Cortisol signaling, via binding to the glucocorticoid receptor present in almost every animal cell, is essential for many cellular and physiological functions.
Identifier: PW:0000569
Parent terms: is a transcription factor mediated signaling pathway; is a glucocorticoid signaling pathway; is a transcription pathway via transcription factor mediated signaling
